microRNA set: kidney epithelium development (GO:0072073)
Species: Mus musculus
Database: miEAA, GO Annotations indirect mature

microRNAs (10):
mmu-miR-1192 mmu-miR-15a-5p mmu-miR-26a-5p mmu-miR-3065-5p mmu-miR-466d-5p mmu-miR-466f mmu-miR-466i-5p mmu-miR-466k mmu-miR-466l-5p mmu-miR-495-3p
